# MTF2 (metal response element binding transcription factor 2)

Organism: Homo sapiens
Source: RegNetwork

Targets (2):
SMAD3, GPRASP1
